BETAMETHADOL
Homo sapiens, Probes & Drugs

Targets (4):
- GRIN1 (glutamate ionotropic receptor NMDA type subunit 1): cellular pActivity 4.5
- GRIN2A (glutamate ionotropic receptor NMDA type subunit 2A): cellular pActivity 4.5
- GRIN2C (glutamate ionotropic receptor NMDA type subunit 2C): cellular pActivity 4.2
- GRIN2D (glutamate ionotropic receptor NMDA type subunit 2D): cellular pActivity 4.2
